Gene list: FAM98A
Species: Homo sapiens
Database: Enrichr library BioPlex 2017
Set type: proteins that physically interact with the named protein or belong to its complex
Resource: http://bioplex.hms.harvard.edu/

Genes (14):
ATXN2, BTBD1, CMAS, COPS7A, COPS7B, FBXO31, HERC2, N4BP2, NEURL4, PINX1, RACGAP1, SFPQ, SPATS2, UXS1
